# autosomal recessive intellectual developmental disorder 6

Organism: Danio rerio
Source: Alliance of Genome Resources disease annotations
Evidence codes: IEA electronic annotation

An autosomal recessive intellectual developmental disorder that has material basis in homozygous mutation in the ionotropic glutamate receptor-6 gene (GRIK2) on chromosome 6q16.

Associated genes (1):
- grik2 (glutamate ionotropic receptor kainate type subunit 2): implicated via orthology, IEA based on GRIK2 (Hsa)

Identifier: DOID:0081182
Synonyms: INTELLECTUAL DISABILITY, AUTOSOMAL RECESSIVE 6; Mental Retardation, Autosomal Recessive 6; MRT6
Parent terms: is a autosomal recessive intellectual developmental disorder
